Organism: Homo sapiens
Source: miEAA, miRTarBase mature

microRNAs (8):
- hsa-let-7b-5p
- hsa-let-7e-5p
- hsa-miR-1-3p
- hsa-miR-1296-5p
- hsa-miR-142-3p
- hsa-miR-335-5p
- hsa-miR-493-3p
- hsa-miR-92a-3p

microRNA set: COPG1
